KRTAP19-6 (Homo sapiens): relations recorded in MSigDB transcription factor motif sets

KRTAP19-6 has its expression controlled by FOXF2; HNF4A; HSF2; LEF1; VSX1.